Gene list: Gliomatosis Cerebri
Species: Homo sapiens
Database: Harmonizome dataset DisGeNET Gene-Disease Associations
Link: https://www.disgenet.org/browser/0/1/0/C0334576
Set type: disease
Association: gene-disease associations curated from genetic association studies
Measurement: genetic association by data aggregation from genome-wide association and other genetic association studies

Genes (10):
FGFR4, PTEN, IDH1, INA, CD44, MSH6, TP53, PIK3CA, BRAF, TNC
